pancreatic ductal carcinoma
Homo sapiens, Rat Genome Database disease ontology annotations

A pancreatic carcinoma located in the pancreatic duct.

Identifier: DOID:3587
Synonyms: ductal carcinoma of the pancreas; duct cell carcinoma of the pancreas; malignant neoplasm of duct of Wirsung; Pancreas Duct-Cell Carcinoma; Pancreas Duct-Cell Carcinomas; pancreatic ductal carcinomas
Parent terms: is a pancreatic carcinoma; is a Ductal Carcinoma
Child terms with annotated genes: pancreatic ductal adenocarcinoma (36)
Evidence codes: EXP inferred from experiment; IAGP association of genotype and phenotype; IDA direct assay; IEP expression pattern; IMP mutant phenotype; ISO sequence orthology

Genes annotated directly (104):
- MMP2 (matrix metallopeptidase 2): severity, IEP PMID:17377415
- JAG1 (jagged canonical Notch ligand 1): EXP from CTD PMID:19208345
- TGFBR2 (transforming growth factor beta receptor 2): ISO PMID:17114585 | disease progression, IEP PMID:10547197
- DTX1 (deltex E3 ubiquitin ligase 1): EXP from CTD PMID:19208345
- HEY2 (hes related family bHLH transcription factor with YRPW motif 2): EXP from CTD PMID:19208345
- VEGFA (vascular endothelial growth factor A): EXP from CTD PMID:17481528
- NDRG1 (N-myc downstream regulated 1): EXP from CTD PMID:16778198
- C19orf33 (chromosome 19 open reading frame 33): EXP from CTD PMID:35142956
- GSTP1 (glutathione S-transferase pi 1): IDA PMID:16537562; IEP PMID:12488200 | resistance, IAGP PMID:17265526
- PAX6 (paired box 6): IEP PMID:17849422
- FGF2 (fibroblast growth factor 2): IEP PMID:18704599 | disease progression, IEP PMID:12717266
- ANXA5 (annexin A5): IEP PMID:19488907
- CALR (calreticulin): IEP PMID:15289361
- FSCN1 (fascin actin-bundling protein 1): disease progression, IEP PMID:12109856
- HSPA1B (heat shock protein family A (Hsp70) member 1B): EXP from CTD PMID:17234771
- NTRK3 (neurotrophic receptor tyrosine kinase 3): IEP PMID:10209957 | disease progression, IEP PMID:11295066
- NME1 (NME/NM23 nucleoside diphosphate kinase 1): IEP PMID:17492507
- MUC4 (mucin 4, cell surface associated): IEP PMID:12657964 | disease progression, IEP PMID:16049287
- RXRA (retinoid X receptor alpha): severity, IEP PMID:19396032
- MIR873 (microRNA 873): EXP from CTD PMID:30654191
- NFE2L2 (NFE2 like bZIP transcription factor 2): EXP from CTD PMID:21489257
- KITLG (KIT ligand): EXP from CTD PMID:24979617
- CLDN4 (claudin 4): IEP PMID:15693851
- CCKBR (cholecystokinin B receptor): IEP PMID:12851875
- APOC1 (apolipoprotein C1): IEP PMID:15876873
- KRAS (KRas proto-oncogene, GTPase): EXP from CTD PMID:25347530
- NOTCH4 (notch receptor 4): EXP from CTD PMID:19208345
- CXCL11 (C-X-C motif chemokine ligand 11): EXP from CTD PMID:24979617
- PALLD (palladin, cytoskeletal associated protein): IEP PMID:17404500
- HSPA1A (heat shock protein family A (Hsp70) member 1A): EXP from CTD PMID:17234771
- CCKAR (cholecystokinin A receptor): IEP PMID:12851875; IEP PMID:9239407
- SERPINA1 (serpin family A member 1): IEP PMID:12488200
- JAG2 (jagged canonical Notch ligand 2): EXP from CTD PMID:19208345
- ANXA8 (annexin A8): IEP PMID:18223320
- ZZZ3 (zinc finger ZZ-type containing 3): EXP from CTD PMID:34686948
- DNMT1 (DNA methyltransferase 1): EXP from CTD PMID:29844410 | disease progression, IEP PMID:19424621
- AGR2 (anterior gradient 2, protein disulphide isomerase family member): IEP PMID:19609859
- ANXA2 (annexin A2): IEP PMID:16450333 | disease progression, IEP PMID:19260470
- TMPRSS3 (transmembrane serine protease 3): IEP PMID:14695172
- IL4R (interleukin 4 receptor): IEP PMID:17942922
- HES1 (hes family bHLH transcription factor 1): EXP from CTD PMID:19208345
- TGFB1 (transforming growth factor beta 1): disease progression, IEP PMID:16101174
- CCND1 (cyclin D1): severity, IEP PMID:17420962
- L1CAM (L1 cell adhesion molecule): severity, IEP PMID:20162456
- OSM (oncostatin M): EXP from CTD PMID:24979617
- ADAM9 (ADAM metallopeptidase domain 9): disease progression, IEP PMID:14997207
- PTGS2 (prostaglandin-endoperoxide synthase 2): ISO PMID:18670639
- RELA (RELA proto-oncogene, NF-kB subunit): EXP from CTD PMID:34686948
- MIR142 (microRNA 142): EXP from CTD PMID:29844410
- ACE (angiotensin I converting enzyme): IEP PMID:17481528
- IGF1 (insulin like growth factor 1): ISO PMID:20098680
- MAPK3 (mitogen-activated protein kinase 3): treatment, IDA PMID:20179210
- CBX7 (chromobox 7): disease progression, IEP PMID:20185297
- IL4 (interleukin 4): IMP PMID:17942922
- MGMT (O-6-methylguanine-DNA methyltransferase): IEP PMID:9393761 | susceptibility, IAGP PMID:16844323
- ADAM8 (ADAM metallopeptidase domain 8): disease progression, IEP PMID:17979891
- NOS2 (nitric oxide synthase 2): ISO PMID:12660813
- YEATS2 (YEATS domain containing 2): EXP from CTD PMID:34686948
- MUC5AC (mucin 5AC, oligomeric mucus/gel-forming): IEP PMID:7657125 | disease progression, IEP PMID:10227724
- IGF1R (insulin like growth factor 1 receptor): IEP PMID:14506643; IEP PMID:14627343
- KDM2B (lysine demethylase 2B): severity, IEP PMID:23321669
- TSC2 (TSC complex subunit 2): severity, IEP PMID:16213898
- HEY1 (hes related family bHLH transcription factor with YRPW motif 1): EXP from CTD PMID:19208345
- NOTCH1 (notch receptor 1): EXP from CTD PMID:19208345; ISO PMID:19028876; ISO PMID:20484026
- INS (insulin): IEP PMID:19571666
- SMAD4 (SMAD family member 4): disease progression, IEP PMID:15173084
- STK11 (serine/threonine kinase 11): EXP from CTD PMID:26887594
- MSLN (mesothelin): EXP from CTD PMID:14576474; IDA PMID:12874021 | disease progression, IEP PMID:19818733
- MAP3K7 (mitogen-activated protein kinase kinase kinase 7): EXP from CTD PMID:34686948
- ALB (albumin): disease progression, IEP PMID:19011933
- ACE2 (angiotensin converting enzyme 2): IEP PMID:19212105
- AGTR1 (angiotensin II receptor type 1): EXP from CTD PMID:17481528
- MUC3A (mucin 3A, cell surface associated): disease progression, IEP PMID:12657964
- CD40 (CD40 molecule): IDA PMID:21436454; IEP PMID:20976171 | treatment, IMP PMID:23983255
- SMO (smoothened, frizzled class receptor): IMP PMID:16826192
- MUC5B (mucin 5B, oligomeric mucus/gel-forming): IEP PMID:7657125
- NOTCH3 (notch receptor 3): EXP from CTD PMID:19208345
- CDKN2A (cyclin dependent kinase inhibitor 2A): EXP from CTD PMID:24986516
- FASLG (Fas ligand): IDA PMID:10547193; IEP PMID:15375495
- CDK6 (cyclin dependent kinase 6): treatment, IDA PMID:24389175
- DTX4 (deltex E3 ubiquitin ligase 4): EXP from CTD PMID:19208345
- PPARG (peroxisome proliferator activated receptor gamma): disease progression, IEP PMID:19396032
- ARG2 (arginase 2): EXP from CTD PMID:23424623
- GPNMB (glycoprotein nmb): EXP from CTD PMID:24979617
- MDM2 (MDM2 proto-oncogene): onset, IAGP PMID:19752772 | severity, IEP PMID:15810085
- TYMP (thymidine phosphorylase): disease progression, IEP PMID:19760965
- VHL (von Hippel-Lindau tumor suppressor): IDA PMID:19065635
- HDAC1 (histone deacetylase 1): disease progression, IEP PMID:19424621
- HEATR1 (HEAT repeat containing 1): treatment, IMP PMID:26676747
- BMI1 (BMI1 proto-oncogene, polycomb ring finger): IEP PMID:19585519; ISO PMID:19585519
- MMP9 (matrix metallopeptidase 9): IEP PMID:18706098; IEP PMID:20332475
- TP53 (tumor protein p53): ISO from CTD PMID:29844410
- MET (MET proto-oncogene, receptor tyrosine kinase): IEP PMID:7866999
- MUC1 (mucin 1, cell surface associated): IEP PMID:14681945 | disease progression, IDA PMID:19109152; IMP PMID:18713982
- THBS1 (thrombospondin 1): IDA PMID:19065635 | disease progression, IEP PMID:12429967
- MEN1 (menin 1): IDA PMID:19170121; IEP PMID:19170121
- CDKN1A (cyclin dependent kinase inhibitor 1A): disease progression, IEP PMID:17671118
- MCM7 (minichromosome maintenance complex component 7): IEP PMID:15548371
- SLC2A2 (solute carrier family 2 member 2): ISO PMID:19252908
- DNMT3B (DNA methyltransferase 3 beta): disease progression, IEP PMID:22919364
- PMS1 (PMS1 homolog 1, mismatch repair system component): IDA PMID:15856462
- EGF (epidermal growth factor): disease progression, IEP PMID:18505086
- KRT7 (keratin 7): disease progression, IEP PMID:19260470
- RNF2 (ring finger protein 2): IEP PMID:19585519

Further genes annotated to more specific terms (31):
AKR7A2, APC, BRCA1, CD59, CDK4, CFHR3, E2F1, FOXM1, FUBP1, GLIPR2, GOT1, HSPA8, IKBKB, MAPK8, MIR155, MIR494, PGF, PIK3CG, PIK3R2, PLD1, PTPRB, PTPRM, RAC1, RALA, S100A8,
SMAD2, TGFB2, TGFB3, TGFBR1, VEGFD, VNN1
